complement receptor mediated signaling pathway
Macaca mulatta, Gene Ontology annotations

The series of molecular signals generated as a consequence of a component of the complement pathway binding to a complement receptor. Such components include both whole complement proteins and fragments of complement proteins generated through the activity of the complement pathway.

Identifier: GO:0002430
Synonyms: complement receptor mediated signalling pathway
Parent terms: is a immune response-activating cell surface receptor signaling pathway
Child terms with annotated genes: complement component C5a signaling pathway (3)
Aspect: biological process
Evidence codes: IBA biological aspect of ancestor; IEA electronic annotation

Genes annotated directly (3):
- C5AR1 (complement C5a receptor 1): involved in, IEA; IBA
- RGCC (regulator of cell cycle): involved in, IEA; IBA
- C3AR1 (complement C3a receptor 1): involved in, IBA; IEA

Genes annotated directly: involved in, IBA (7):
A0A1D5RJZ6, FPR3, FPR1, FPR2, GPR33, C5AR2, CMKLR1

Genes annotated directly: involved in, IEA (5):
- CR2 (complement C3d receptor 2)
- GPLD1 (glycosylphosphatidylinositol specific phospholipase D1)
- AKT1 (AKT serine/threonine kinase 1)
- C3 (complement C3)
- CR1 (complement C3b/C4b receptor 1)
